Organism: Homo sapiens
Source: Harmonizome dataset GeneSigDB Published Gene Signatures
Set type: PubMedID
Association: gene-PubMedID associations by PubMedID of publication reporting gene signature
Measurement: association by data aggregation

Genes (30):
ZSCAN32, SPG11, AHCYL1, ICAM1, ITPR2, ZFX, ITPRID2, EIF2S3, TMEM259, ATP6V1A, RPS20, MAFF, CASP9, ZNF665, ZPBP, ERAP2, TLK1, DYNC1LI1, RTF1, FLOT1, UBR5, PRKAB1, NFYC, ALOX5, ERAP1,
BRD1, ECHDC2, CRELD2, ETNK1, CDC42SE1

Gene set: 15339848-Table1
Study: PMID:15339848
Link: http://genesigdb.org/genesigdb/signaturedetail.jsp?signatureId=15339848-Table1
